Organism: Homo sapiens
Source: Harmonizome dataset GO Biological Process Annotations 2015
Set type: biological process

Genes (48):
ACVR2A, AGTR2, AKT1, APOE, ATP2B4, CAV1, CAV3, CDH3, CNR1, CNR2, CYP27B1, DHFR, DNM2, EGFR, FCER2, GCH1, GCHFR, GDNF, GFI1, GLA, HIF1A, HSP90AA1, HTR2B, IFNG, IL1B,
INS, KRAS, LYPLA1, NFKB1, NOS1AP, NOS3, NOSIP, NOSTRIN, NPR3, PARK7, POR, PRKG2, PTK2B, PTS, SCARB1, SNCA, SPR, TERF2, TERT, TNF, VDR, WASL, ZDHHC21

Gene list: regulation of monooxygenase activity
Any process that modulates the activity of a monooxygenase. (Gene Ontology, GO_0032768)
Link: http://amigo.geneontology.org/amigo/term/GO:0032768
